MARCHF9 (Homo sapiens): relations recorded in curated interaction databases

MARCHF9 interacts with ATG9A (IntAct/BioGRID) [PMID 28514442, 33961781, 35977480]; CTSD (IntAct) [PMID 17174307]; HSP90AA1 (BioGRID) [PMID 22939624]; HSP90AB1 (IntAct) [PMID 22939624]; ICAM1 (BioGRID) [PMID 30278450]; POTEI (IntAct/BioGRID) [PMID 28514442, 33961781]; ULBP1 (BioGRID) [PMID 20870941].